# assembly of large subunit precursor of preribosome

Organism: Sus scrofa
Source: Gene Ontology annotations
Aspect: biological process
Evidence codes: IBA biological aspect of ancestor

The aggregation, arrangement and bonding together of a set of components to form the large subunit precursor of the preribosome.

Genes annotated directly (1):
- EIF6 (eukaryotic translation initiation factor 6): involved in, IBA

Identifier: GO:1902626
Synonyms: preribosome, large subunit precursor formation
Parent terms: is a protein-RNA complex assembly; part of ribosomal large subunit assembly
